# smn-sm protein complex

Organism: Homo sapiens
Source: Harmonizome dataset COMPARTMENTS Curated Protein Localization Evidence Scores
Set type: cellular component
Association: protein-cellular component associations by integrating evidence from manual literature curation
Measurement: association by literature curation

A protein complex formed by the association of several methylated Sm proteins with the SMN complex; the latter contains the survival motor neuron (SMN) protein and at least eight additional integral components, including the Gemin2-8 and unrip proteins; additional proteins, including galectin-1 and galectin-3, are also found in the SMN-SM complex. The SMN-Sm complex is involved in spliceosomal snRNP assembly in the cytoplasm. (Gene Ontology, GO_0034719)

Genes (17):
- SNRPD3 (small nuclear ribonucleoprotein D3 polypeptide)
- SNRPG (small nuclear ribonucleoprotein polypeptide G)
- SNRPF (small nuclear ribonucleoprotein polypeptide F)
- SNRPB (small nuclear ribonucleoprotein polypeptides B and B1)
- SNRPN (small nuclear ribonucleoprotein polypeptide N)
- SMN1 (survival of motor neuron 1, telomeric)
- SMN2 (survival of motor neuron 2, centromeric)
- DDX20 (DEAD-box helicase 20)
- GEMIN5 (gem nuclear organelle associated protein 5)
- GEMIN4 (gem nuclear organelle associated protein 4)
- GEMIN6 (gem nuclear organelle associated protein 6)
- GEMIN8 (gem nuclear organelle associated protein 8)
- GEMIN7 (gem nuclear organelle associated protein 7)
- STRAP (serine/threonine kinase receptor associated protein)
- SNRPD1 (small nuclear ribonucleoprotein D1 polypeptide)
- SNRPD2 (small nuclear ribonucleoprotein D2 polypeptide)
- SNRPE (small nuclear ribonucleoprotein polypeptide E)
